GO term: monoatomic cation transmembrane transporter activity
Species: Candida albicans SC5314
Database: Gene Ontology annotations
Description: Enables the transfer of cation from one side of a membrane to the other.
Identifier: GO:0008324
Synonyms: transmembrane cation transporter activity
Parent terms: is a monoatomic ion transmembrane transporter activity
Child terms with annotated genes: monoatomic cation channel activity (26); proton transmembrane transporter activity (83); solute:monoatomic cation symporter activity (43); ATPase-coupled monoatomic cation transmembrane transporter activity (23); metal ion transmembrane transporter activity (48)
Aspect: molecular function
Evidence codes: IBA biological aspect of ancestor; IEA electronic annotation

Genes annotated directly (4):
- CAALFM_C104980CA (uncharacterized protein): enables, IEA; IBA
- CAALFM_C113490CA (uncharacterized protein): enables, IBA
- CAALFM_CR03730CA (uncharacterized protein): enables, IBA
- CAALFM_CR06230WA (uncharacterized protein): enables, IEA; IBA

Genes annotated directly: enables, IEA (4):
CAALFM_C406770WA, CAALFM_CR10800CA, VCX1, ZRC1

Further genes annotated to more specific terms (147):
CAALFM_C400330CA, HGT17, DAL5, CAALFM_C110750CA, COX1, SMF11, CTR2, CRP1, HGT5, PHO89, ITR1, ATP8, DAL7, MRS4, CAALFM_C109430WA, TNA1, ATP1, ATP18, TRK1, ATP14, ZRT3, ATP2, UGA4, MAL31, VPH1,
HAK1, CAALFM_C702000CA, CAALFM_C603130WA, SMF3, CAALFM_CR01220WA, CAALFM_C210720CA, CCC2, PHM7, HGT12, CNT, DAL8, PMR1, XUT1, RIP1, CM_00220W, CAALFM_C202490CA, VMA8, ZRT101, HGT9, VMA5, CAALFM_C404230WA, SMF13, COX5, CAALFM_C701990CA, COX2,
CAALFM_C304720CA, CAALFM_C400820WA, ATP17, COX3a, CAALFM_CR10770WA, HGT3, FESUR1, HGT6, CAALFM_C209280CA, CAALFM_C106270WA, JEN1, CTR1, PMA1, ENA2, SPO75, CM_00240W, HGT8, NUC2, CAALFM_CR10140WA, CAALFM_C306710WA, SEO1, ATP5, HGT14, STV1, HGT13,
CAALFM_C301540WA, CAALFM_C204750WA, CAALFM_C113280CA, CAALFM_C108610CA, SMF12, YVC1, FTR1, ATP16, VMA7, CM_00250W, ATP20, NAD6, DAL9, MID1, PMC1, VMA6, FTH1, TOK1, ALR1, COX3b, CUP5, CNH1, FTR2, VMA10, HGT2,
ATP6, CAALFM_C602650CA, FTH2, ALI1, NAD4, CCH1, DAL52, CAALFM_C300390WA, YBH3, ENA21, CAALFM_CR06790CA, CCC1, VMA13, VMA4, NUP, ZRT2, MNR2, SPF1, HGT7, JEN2, NAD2, KCH1, NAD1, NAD4L, MRS2,
ATP7, NAD5, COB, HGT10, TFP1, NDH51, CM_00230W, CAALFM_C704160WA, ATP4, NAD3, HGT1, FLC2, GDT1, HGT16, NHX1, VMA11, ATP9, VHT1, CAALFM_C602150CA, HGT4, COX9, ATP3
